# Natural killer cell, Gut

Organism: Homo sapiens
Source: CellMarker 2.0
Tissue: Gut
Condition: normal

Marker genes (1):
- NCR1 (natural cytotoxicity triggering receptor 1): experiment (PMID 23181063)

Cell Ontology: CL:0000623
Papers: Mapping of NKp46(+) Cells in Healthy Human Lymphoid and Non-Lymphoid Tissues. Frontiers in immunology 2012 (PMID 23181063)
